# CHD2 (chromodomain helicase DNA binding protein 2) (part 4 of 5)

Organism: Homo sapiens
Source: GTRD 20.06
Method: at least one ChIP-seq meta-cluster of the factor in the promoter, -1000 to +100 bp from the transcription start site

Bound genes, continued:
MARVELD2 MASCRNA MASP1 MAST1 MAST2 MAST3 MAST4 MASTL MAT2A MAT2B MATCAP1 MATCAP2 MATN1-AS1 MATN2 MATR3 MAU2 MAVS MAX MAZ MB MBD1 MBD2 MBD3 MBD3L1 MBD4
MBD5 MBD6 MBIP MBLAC2 MBNL1 MBNL2 MBNL3 MBOAT2 MBOAT7 MBP MBTD1 MBTPS1 MBTPS2 MC4R MCAM MCAT MCC MCCC1 MCCC2 MCEE MCF2L MCF2L2 MCFD2 MCIDAS MCL1
MCM10 MCM2 MCM3 MCM3AP MCM3AP-AS1 MCM4 MCM5 MCM6 MCM7 MCM8 MCM8-AS1 MCM9 MCMBP MCOLN1 MCPH1 MCPH1-DT MCRIP1 MCRIP2 MCRS1 MCTP1 MCU MCUB MDC1 MDGA1 MDH1
MDH1B MDH2 MDK MDM2 MDM4 MDN1 MDP1 MDS2 ME1 ME2 MEA1 MEAF6 MEAK7 MECOM MECP2 MECR MED1 MED10 MED11 MED12L MED13 MED13L MED14 MED15 MED16
MED17 MED18 MED19 MED20 MED21 MED22 MED23 MED24 MED25 MED26 MED27 MED29 MED30 MED31 MED4 MED6 MED7 MED8 MED9 MEF2A MEF2C MEF2C-AS1 MEF2C-AS2 MEF2D MEGF6
MEGF9 MEI1 MEIG1 MEIOC MEIS1 MEIS2 MELK MELTF MELTF-AS1 MEMO1 MEMO1P4 MEN1 MEPCE MESD MESP2 MEST MET METAP1D METAP2 Metazoa_SRP METRN METRNL METTL1 METTL13 METTL14
METTL14-DT METTL15 METTL16 METTL17 METTL18 METTL21A METTL23 METTL25 METTL25B METTL26 METTL27 METTL2A METTL2B METTL3 METTL4 METTL5 METTL6 METTL8 METTL9 MEX3A MEX3B MEX3C MEX3D MFAP1 MFAP2
MFAP3 MFAP4 MFAP5 MFF MFF-DT MFGE8 MFN1 MFN2 MFSD1 MFSD11 MFSD12 MFSD2A MFSD6 MFSD8 MGA MGAT1 MGAT2 MGAT4B MGAT5 MGAT5B MGC16275 MGC27382 MGLL MGME1 MGMT
MGRN1 MGST2 MGST3 MHENCR MIA3 MIAT MIB1 MIB2 MICA MICAL2 MICAL3 MICALL2 MICB MICOS10 MICOS10-DT MICOS13 MICU1 MICU2 MICU3 MID1 MID1IP1 MIDEAS MIDEAS-AS1 MIDN MIEF1
MIEF2 MIEN1 MIER1 MIER2 MIF MIF4GD MIF4GD-DT MIGA1 MIGA2 MIIP MILIP MIMS1 MIMS2 MINCR MINDY1 MINDY2 MINDY2-DT MINK1 MINPP1 MIOS MIOX MIP MIPEP MIPEPP3 MIR100HG
MIR1207 MIR124-2 MIR1250 MIR1302-3 MIR130AHG MIR132 MIR1322 MIR141 MIR142HG MIR1470 MIR148A MIR150 MIR153-1 MIR1538 MIR17HG MIR181A2HG MIR191 MIR1915 MIR1915HG MIR193B MIR193BHG MIR194-1 MIR194-2HG MIR199A1 MIR199B
MIR200C MIR200CHG MIR210 MIR210HG MIR2113HG MIR212 MIR219A1 MIR22HG MIR301B MIR3124 MIR3126 MIR3141 MIR3143 MIR3154 MIR3178 MIR3180-4 MIR3180-5 MIR3181 MIR3188 MIR3189 MIR3190 MIR3193 MIR31HG MIR320A MIR339
MIR34AHG MIR3613 MIR3621 MIR3646 MIR3649 MIR3659HG MIR3661 MIR3667HG MIR3678 MIR3681HG MIR378D2HG MIR3912 MIR3913-1 MIR3928 MIR3929 MIR3936HG MIR4289 MIR4314 MIR4322 MIR4425 MIR4435-2 MIR4435-2HG MIR4437 MIR4449 MIR4453HG
MIR4458HG MIR4466 MIR4470 MIR4479 MIR4482 MIR4492 MIR4500HG MIR4505 MIR4512 MIR4513 MIR4515 MIR4519 MIR451B MIR4521 MIR4522 MIR4526 MIR4527HG MIR4530 MIR4531 MIR4536-1 MIR4638 MIR4664 MIR4665 MIR4669 MIR4672
MIR4674 MIR4710 MIR4726 MIR4727 MIR4733 MIR4733HG MIR4734 MIR4754 MIR4757 MIR4794 MIR4795 MIR4999 MIR5087 MIR5091 MIR5188 MIR5189 MIR5191 MIR5195 MIR5197 MIR548AL MIR548AW MIR548F3 MIR5588 MIR567 MIR5684
MIR5695 MIR5696 MIR5700 MIR5708 MIR587 MIR6068 MIR6090 MIR638 MIR6504 MIR6720 MIR6737 MIR6775 MIR6781 MIR6790 MIR6821 MIR6853 MIR6892 MIR7-3 MIR7-3HG MIR7155 MIR759 MIR760 MIR762HG MIR7845 MIR9-1HG
MIR9-3HG MIR933 MIR99AHG MIRLET7I MIRLET7IHG MIS12 MIS18A MIS18BP1 MISFA MISO1 MISP MISP3 MITD1 MITF MIX23 MKI67 MKKS MKLN1 MKLN1-AS MKNK1 MKNK2 MKRN1 MKRN2 MKRN3 MKS1
MLEC MLF1 MLF1-DT MLF2 MLH1 MLH3 MLLT1 MLLT10 MLLT3 MLLT6 MLST8 MLX MLXIP MLXIPL MLYCD MMACHC MMADHC MMD MMP11 MMP14 MMP15 MMP16 MMP2 MMP24OS MMRN2
MMS22L MMUT MNAT1 MND1 MNMIP1 MNS1 MNT MNX1 MOAP1 MOB1A MOB1B MOB3A MOB3B MOB4 MOGAT3 MOGS MOK MON1A MON1B MON2 MORC1 MORC2 MORC2-AS1 MORC3 MORC4
MORF4L1 MORF4L2 MORN1 MORN2 MORN4 MORN5 MOSMO MOSPD1 MOSPD2 MOSPD3 MOV10 MOV10L1 MPC1 MPC2 MPDZ MPG MPHOSPH10 MPHOSPH6 MPHOSPH8 MPHOSPH9 MPI MPLKIP MPND MPP1 MPP2
MPP3 MPP7 MPPE1 MPPED2 MPRIP MPST MPV17 MPV17L2 MPZ MPZL1 MPZL2 MPZL3 MR1 MRAS MRC2 MRE11 MREG MRFAP1 MRFAP1L1 MRFAP1L2 MRGPRF MRGPRG-AS1 MRI1 MRM1 MRM2
MRM3 MRNIP MRNIP-DT MRO MROH1 MROH6 MROH8 MRPL1 MRPL10 MRPL11 MRPL12 MRPL13 MRPL14 MRPL15 MRPL16 MRPL17 MRPL18 MRPL19 MRPL2 MRPL20 MRPL20-AS1 MRPL21 MRPL22 MRPL24 MRPL27
MRPL28 MRPL3 MRPL30 MRPL32 MRPL34 MRPL35 MRPL36 MRPL37 MRPL38 MRPL39 MRPL4 MRPL40 MRPL41 MRPL42 MRPL43 MRPL44 MRPL45 MRPL46 MRPL47 MRPL49 MRPL50 MRPL51 MRPL52 MRPL53 MRPL54
MRPL55 MRPL57 MRPL58 MRPL9 MRPS10 MRPS11 MRPS12 MRPS14 MRPS15 MRPS16 MRPS17 MRPS18A MRPS18B MRPS18C MRPS2 MRPS21 MRPS22 MRPS23 MRPS24 MRPS25 MRPS26 MRPS27 MRPS28 MRPS30 MRPS30-DT
MRPS31 MRPS31P5 MRPS33 MRPS34 MRPS35 MRPS5 MRPS6 MRPS7 MRPS9 MRRF MRTFA MRTFB MRTO4 MS4A1 MSANTD2 MSANTD2-AS1 MSANTD3 MSANTD4 MSC MSC-AS1 MSH2 MSH4 MSH5 MSH5-SAPCD1 MSH6
MSI1 MSI2 MSL1 MSL2 MSL3 MSL3P1 MSLN MSMO1 MSMP MSRA MSRB1 MSRB2 MST1 MST1R MSTO1 MSX1 MSX2 MT2A MTA2 MTA3 MTAP MTARC1 MTARC2 MTBP MTCH1
MTCH2 MTCL1 MTCL2 MTCL3 MTCP1 MTDH MTERF1 MTERF2 MTERF3 MTERF4 MTF1 MTF2 MTFP1 MTFR1 MTFR1L MTFR2 MTG1 MTG2 MTHFD1 MTHFD1L MTHFD2 MTHFD2L MTHFR MTHFSD MTIF2
MTIF3 MTLN MTM1 MTMR12 MTMR14 MTMR2 MTMR3 MTMR4 MTMR7 MTMR8 MTMR9 MTMR9LP MTNAP1 MTOR MTPAP MTPN MTR MTRES1 MTREX MTRF1 MTRF1L MTRFR MTRR MTTP MTURN
MTUS1 MTUS1-DT MTX1 MTX2 MTX3 MUC1 MUL1 MUS81 MUTYH MVB12A MVB12B MVD MVP MX1 MXD1 MXD3 MXD4 MXI1 MXRA7 MXRA8 MYADM MYBBP1A MYBL1 MYBL2 MYBPHL
MYC MYCBP2 MYCL MYDGF MYEF2 MYEOV MYG1 MYH10 MYH14 MYH9 MYH9-DT MYL11 MYL12-AS1 MYL12A MYL12B MYL5 MYL6 MYL6B MYL6B-AS1 MYLIP MYLK MYNN MYO10 MYO15A MYO15B
MYO18A MYO18B MYO19 MYO1B MYO1C MYO1E MYO1G MYO5A MYO5B MYO6 MYO9A MYO9B MYOM1 MYORG MYPN MYRF-AS1 MYRFL MYSM1 MYT1L MZB1 MZF1 MZT1 MZT2A MZT2B N4BP1
N4BP2 N4BP2L2 N4BP3 NAA10 NAA15 NAA16 NAA20 NAA25 NAA30 NAA35 NAA38 NAA40 NAA50 NAA60 NAB1 NAB2 NABP1 NABP2 NACA NACAD NACAP2 NACAP5 NACC1 NACC2 NADK
NADK2 NADSYN1 NAE1 NAF1 NAGA NAGK NAGLU NAGPA NAIF1 NALCN NALCN-AS1 NALT1 NAMPT NAMPT-AS1 NANOS1 NANOS3 NANP NANS NAP1L1 NAP1L3 NAP1L4 NAP1L6P NAPA NAPB NAPEPLD
NAPG NAPRT NAPSB NARF NARF-AS2 NARS1 NARS2 NASP NAT1 NAT10 NAT14 NAT16 NAT8 NAT9 NATD1 NAV2 NAXD NBAS NBDY NBEA NBEAL1 NBEAL2 NBN NBPF1 NBPF11
NBPF12 NBPF14 NBPF19 NBPF25P NBPF26 NBR1 NBR2 NCALD NCAM1 NCAM1-AS2 NCAM2 NCAPD2 NCAPD3 NCAPG NCAPG2 NCAPH NCAPH2 NCBP1 NCBP2 NCBP2-AS1 NCBP2AS2 NCBP2L NCBP3 NCDN NCEH1
NCF2 NCF4 NCK1 NCK1-DT NCK2 NCKAP1 NCKAP1L NCKAP5-AS2 NCKAP5L NCLN NCOA2 NCOA3 NCOA4 NCOA5 NCOA6 NCOA7 NCOR1 NCOR2 NCR3LG1 NCSTN NDC1 NDC80 NDE1 NDEL1 NDFIP1
NDFIP2 NDFIP2-AS1 NDOR1 NDRG2 NDRG3 NDRG4 NDST1 NDST2 NDST3 NDUFA10 NDUFA11 NDUFA12 NDUFA13 NDUFA2 NDUFA3 NDUFA6-DT NDUFA7 NDUFA8 NDUFA9 NDUFAB1 NDUFAF1 NDUFAF2 NDUFAF3 NDUFAF4 NDUFAF5
NDUFAF6 NDUFAF7 NDUFAF8 NDUFB1 NDUFB10 NDUFB11 NDUFB2 NDUFB2-AS1 NDUFB3 NDUFB5 NDUFB6 NDUFB7 NDUFB8 NDUFB9 NDUFC1 NDUFC2 NDUFC2-KCTD14 NDUFS1 NDUFS2 NDUFS3 NDUFS4 NDUFS6 NDUFS7 NDUFS8 NDUFV1
NDUFV1-DT NDUFV2 NDUFV2-AS1 NDUFV3 NEAT1 NECAB3 NECAP1 NECAP2 NECTIN1 NECTIN2 NEDD1 NEDD4 NEDD4L NEDD8 NEDD8-MDP1 NEDD9 NEFM NEGR1 NEIL1 NEIL2 NEIL3 NEK1 NEK10 NEK11 NEK2
NEK2-DT NEK3 NEK4 NEK5 NEK6 NEK7 NEK8 NEK9 NELFA NELFB NELFCD NELFE NEMF NEMP1 NEMP2 NEMP2-DT NENF NEO1 NES NET1 NEU1 NEU4 NEURL1B NEURL2 NEURL4
NEUROD1 NEUROG3 NF1 NF2 NFAT5 NFATC2IP NFATC3 NFATC4 NFE2 NFE2L1 NFE2L1-DT NFE2L2 NFIA NFIA-AS1 NFIB NFIC NFIL3 NFIX NFKB1 NFKB2 NFKBIA NFKBIB NFKBID NFKBIL1 NFKBIZ
NFRKB NFS1 NFU1 NFX1 NFXL1 NFYA NFYB NFYC NGDN NGEF NGFR NGLY1 NGRN NHEJ1 NHERF1 NHLRC2 NHLRC3 NHP2 NHS NHSL1 NHSL3 NIBAN2 NIBAN3 NICN1 NID2
NIF3L1 NIFK NIFK-AS1 NIN NINJ1 NINL NIP7 NIPA1 NIPA2 NIPAL1 NIPAL3 NIPBL NIPSNAP1 NIPSNAP2 NIPSNAP3A NISCH NIT1 NKAIN1 NKAIN4 NKAP NKAPD1 NKAPP1 NKD1 NKG7 NKILA
NKIRAS1 NKIRAS2 NKPD1 NKRF NKTR NLE1 NLGN1 NLGN2 NLK NLN NLRC5 NLRP1 NLRP12 NLRP14 NLRX1 NMB NMD3 NME1 NME1-NME2 NME2 NME5 NME6 NME7 NME9 NMNAT1
NMRAL1 NMT1 NMT2 NNT NOA1 NOAZFP NOB1 NOC2L NOC3L NOC4L NOCT NOD1 NOD2 NOG NOL10 NOL11 NOL12 NOL3 NOL4 NOL4L NOL6 NOL7 NOL8 NOL9 NOLC1
NOM1 NONO NOP10 NOP14 NOP16 NOP2 NOP53 NOP58 NOP9 NOPCHAP1 NORAD NOS1AP NOS3 NOSIP NOTCH1 NOTCH2 NOTCH2NLA NOTUM NOVA1 NOVA1-DT NOX5 NOXA1 NOXO1 NPAS1 NPAS2
NPAT NPC2 NPDC1 NPEPPS NPEPPSP1 NPHP1 NPHP3 NPHP3-ACAD11 NPHP3-AS1 NPHP4 NPHS1 NPIPB2 NPL NPLOC4 NPM1 NPM3 NPR1 NPR3 NPRL2 NPRL3 NPTN NPW NPY NPY1R NQO1
NQO1-DT NQO2 NQO2-AS1 NR0B2 NR1D1 NR1D2 NR1H2 NR1H3 NR2C1 NR2C2 NR2E1 NR2F1 NR2F1-AS1 NR2F2 NR2F6 NR3C1 NR3C2 NR4A1 NR4A1AS NR4A2 NR4A3 NR5A1 NR6A1 NRAS NRAV
NRBF2 NRBP1 NRBP2 NRCAM NRDC NRDE2 NREP NRF1 NRG1 NRG2 NRGN NRIP1 NRIP2 NRL NRP1 NRP2 NRSN2 NRSN2-AS1 NRXN1 NRXN2 NRXN3 NSA2 NSD1 NSD2 NSD3
NSDHL NSFL1C NSG2 NSL1 NSMAF NSMCE1 NSMCE1-DT NSMCE2 NSMCE3 NSMCE4A NSMF NSRP1 NSUN2 NSUN3 NSUN4 NSUN5 NSUN6 NSUN7 NT5C NT5C2 NT5C3A NT5C3B NT5DC1 NT5DC2 NT5DC3
NTAN1 NTAQ1 NTHL1 NTMT1 NTN1 NTNG1 NTNG2 NTPCR NUAK2 NUB1 NUBP1 NUBP2 NUBPL NUCB1 NUCB1-AS1 NUCB2 NUCKS1 NUCLEOLIN NUDC NUDCD1 NUDCD2 NUDCD3 NUDT1 NUDT12 NUDT13
NUDT15 NUDT16 NUDT16-DT NUDT16L1 NUDT16L2P NUDT18 NUDT19 NUDT2 NUDT21 NUDT22 NUDT3 NUDT4 NUDT5 NUDT6 NUDT7 NUDT8 NUDT9 NUF2 NUFIP1 NUFIP2 NUMA1 NUMA1-AS1 NUMBL NUP107 NUP133
NUP153 NUP155 NUP160 NUP188 NUP205 NUP210 NUP210L NUP214 NUP35 NUP37 NUP42 NUP43 NUP50 NUP50-DT NUP54 NUP58 NUP62 NUP62CL NUP85 NUP88 NUP93 NUP93-DT NUP98 NUPR1 NUS1
NUSAP1 NUTF2 NUTM1 NUTM2A-AS1 NUTM2B-AS1 NVL NWD1 NXF1 NXN NXNL2 NXPE3 NXPH4 NXT1 NXT2 NYAP1 NYAP2 OAF OARD1 OAS1 OAS3 OAT OAZ1 OAZ2 OAZ3 OBI1
OBSCN-AS1 OBSL1 OCEL1 OCIAD1 OCIAD2 OCRL ODAD1 ODAD3 ODAD4 ODC1 ODF2 ODF2L ODR4 OFD1 OGA OGDH OGFOD1 OGFOD2 OGFOD3 OGFR OGFR-AS1 OGFRL1 OGG1 OGT OIP5
OIP5-AS1 OLA1 OLFM1 OLFM2 OLFM3 OLMALINC OLR1 OMA1 ONECUT2 OOSP1P1 OPA1 OPA3 OPHN1 OPLAH OPN3 OPRL1 OPRM1 OPTN OR1AB1P OR51B5 ORAI2 ORAI3 ORC1 ORC2 ORC3
ORC4 ORC5 ORC6 ORMDL1 ORMDL2 ORMDL3 OS9 OSBP OSBP2 OSBPL10 OSBPL11 OSBPL1A OSBPL3 OSBPL5 OSBPL7 OSBPL8 OSBPL9 OSCAR OSCP1 OSER1 OSER1-DT OSGEP OSGEPL1 OSGEPL1-AS1 OSGIN1
OSGIN2 OSMR OSR2 OST4 OSTM1 OTOP2 OTUB1 OTUB2 OTUD1 OTUD3 OTUD4 OTUD5 OTUD6B OTUD6B-AS1 OTUD7A OTUD7B OTULIN OTULIN-DT OTULINL OTX1 OVCA2 OVOL1 OXA1L OXA1L-DT OXCT1
OXLD1 OXNAD1 OXR1 OXSM OXSR1 OXTR P2RX4 P2RX5 P2RX6 P2RY10 P2RY11 P2RY6 P3H1 P3H2 P3H4 P4HA1 P4HA2 P4HA2-AS1 P4HB P4HTM PA2G4 PAAF1 PABIR1 PABIR2 PABIR3
PABPC1 PABPC1L PABPC4 PABPC5-AS1 PABPN1 PACC1 PACRG PACRGL PACS1 PACS2 PACSIN2 PACSIN3 PADI1 PADI2 PAF1 PAFAH1B1 PAFAH1B2 PAFAH1B3 PAFAH2 PAGR1 PAICS PAIP1 PAIP2 PAIP2B PAK1
PAK1IP1 PAK2 PAK4 PAK5 PALB2 PALD1 PALLD PALM PALS1 PALS2 PAM PAM16 PAN2 PAN3 PANK1-AS1 PANK2 PANK3 PANK4 PANX1 PAPOLA PAPOLG PAPSS1 PAPSS2 PAQR3 PAQR4
PAQR5-DT PAQR8 PAQR9 PAQR9-AS1 PARAIL PARD3 PARD3B PARD6B PARG PARGP1 PARK7 PARL PARM1-AS1 PARN PARP1 PARP10 PARP11 PARP12 PARP16 PARP2 PARP3 PARP4 PARP6 PARP8 PARP9
PARPBP PARS2 PARVB PARVG PASD1 PASK PATL1 PATL1-DT PATL2 PATZ1 PAWR PAWRP1 PAX6 PAX9 PAXBP1 PAXBP1-AS1 PAXIP1 PAXIP1-DT PBK PBLD PBRM1 PBX1 PBX2 PBX3 PBX4
PBXIP1 PC PCBD2 PCBP1 PCBP1-AS1 PCBP2 PCBP3 PCBP4 PCCA PCCB PCDH1 PCDH10 PCDH10-DT PCDH15 PCDH18 PCDH8 PCDH9 PCDHA4 PCDHA8 PCDHAC1 PCDHAC2 PCDHB3 PCDHB4 PCDHGB7 PCDHGC3
PCED1A PCED1B PCF11 PCGEM1 PCGF1 PCGF2 PCGF3-AS1 PCGF5 PCGF6 PCID2 PCIF1 PCK2 PCLAF PCLO PCM1 PCMT1 PCMTD1 PCMTD2 PCNA PCNP PCNT PCNX1 PCNX2 PCNX3 PCNX4
PCNX4-DT PCOLCE PCOLCE-AS1 PCP4L1 PCSK1 PCSK4 PCSK6 PCSK7 PCSK9 PCTP PCYOX1 PCYOX1L PCYT1A PCYT2 PDAP1 PDCD10 PDCD11 PDCD1LG2 PDCD2 PDCD4 PDCD5 PDCD6 PDCD6IP PDCD6IPP2 PDCD7
PDCL PDCL3 PDE1B PDE2A PDE3B PDE4A PDE4D PDE6D PDE7A PDE7B PDE8A PDE9A PDF PDGFA PDGFA-DT PDGFC PDGFRA PDGFRB PDHA1 PDHX PDIA3 PDIA4 PDIA5 PDIA6 PDIK1L
PDK1 PDK2 PDK3 PDLIM1 PDLIM2 PDLIM5 PDLIM7 PDP1 PDP2 PDPK1 PDPR PDPR2P PDRG1 PDS5A PDS5B PDSS1 PDSS2 PDXDC1 PDXDC2P PDXDC2P-NPIPB14P PDXK PDXP PDXP-DT PDYN-AS1 PDZD11
PDZD7 PDZD8 PDZD9 PEA15 PEA15-AS1 PEAK1 PEBP4 PEBP4-AS1 PECR PEDS1 PEDS1-UBE2V1 PEF1 PEG10 PELI1 PELI3 PELO-AS1 PELP1 PELP1-DT PEMT PEPD PER1 PER2 PER3 PES1 PET100
PET117 PEX1 PEX10 PEX11A PEX11B PEX11G PEX12 PEX13 PEX14 PEX16 PEX19 PEX2 PEX26 PEX3 PEX39 PEX5 PEX5L-AS2 PEX6 PEX7 PFAS PFDN2 PFDN4 PFDN5 PFDN6 PFKFB2
PFKFB3 PFKFB3-AS1 PFKFB4 PFKL PFKM PFKP PFN1 PFN2 PFN4 PGAM1 PGAM1P5 PGAM5 PGAP1 PGAP2 PGAP3 PGAP4 PGBD1 PGBD2 PGBD4 PGBD5 PGD PGF PGGT1B PGK1 PGK2
PGLS PGLS-DT PGM1 PGM2 PGM2L1 PGM3 PGP PGPEP1 PGRMC1 PGRMC2 PGS1 PHACTR3 PHACTR4 PHAF1 PHAX PHB1 PHB2 PHC1 PHC2 PHC3 PHETA1 PHF1 PHF11 PHF12 PHF13
PHF14 PHF19 PHF20 PHF20L1 PHF21A PHF21B PHF23 PHF3 PHF5A PHF6 PHF7 PHF8 PHGDH PHIP PHKA2 PHKB PHKG1 PHKG2 PHLDA1 PHLDA1-AS1 PHLDA3 PHLDB1 PHLDB2 PHLPP1 PHOSPHO2
PHPT1 PHRF1 PHTF1 PHTF2 PHYH PHYHIP PHYHIPL PHYKPL PI3 PI4K2A PI4KA PI4KB PIANP PIAS1 PIAS3 PIAS4 PIBF1 PICALM PICART1 PICK1 PICSAR PIDD1 PIERCE1 PIERCE2 PIEZO1
PIEZO2 PIF1 PIGA PIGB PIGBOS1 PIGC PIGF PIGG PIGH PIGK PIGL PIGM PIGN PIGO PIGO-AS1 PIGP PIGS PIGT PIGU PIGV PIGW PIGX PIGZ PIH1D1 PIH1D2
PIK3AP1 PIK3C2A PIK3C2B PIK3C3 PIK3CA PIK3CA-DT PIK3IP1 PIK3R1 PIK3R2 PIK3R3 PIK3R4 PIK3R5 PIKFYVE PILRA PIM1 PIM2 PIM3 PIMREG PIN1 PIN1-DT PIN4 PINK1 PINX1 PIP4K2B PIP4K2C
PIP4P1 PIP4P2 PIP5K1A PIP5K1C PIP5KL1 PIPOX PIR PISD PITPNA PITPNA-AS1 PITPNB PITPNC1 PITPNM1 PITRM1 PITX1 PITX1-AS1 PITX2 PITX3 PIWIL1 PIWIL2 PIWIL4 PJA1 PJA2 PJVK PKD1
PKD1L2 PKD1P6 PKD2L2 PKDCC PKIB PKIG PKM PKMYT1 PKN1 PKN2 PKN2-AS1 PKN3 PKNOX1 PKP2 PKP3 PKP4 PKP4-AS1 PLA2G12A PLA2G15 PLA2G2D PLA2G4C PLA2G4E-AS1 PLA2G6 PLA2G7 PLAA
PLAAT3 PLAC1 PLAC8 PLAG1 PLAGL2 PLAT PLAU PLAUR PLBD2 PLCB2 PLCB3 PLCB4 PLCD3 PLCD4 PLCG1 PLCG1-AS1 PLCH1 PLCH2 PLCL1 PLCXD1 PLCXD2 PLD1 PLD2 PLD3 PLD6
PLEC PLEK2 PLEKHA1 PLEKHA2 PLEKHA3 PLEKHA5 PLEKHA6 PLEKHA8 PLEKHA8P1 PLEKHB1 PLEKHF1 PLEKHF2 PLEKHG1 PLEKHG2 PLEKHG3 PLEKHG4 PLEKHG5 PLEKHH1 PLEKHH2 PLEKHH3 PLEKHJ1 PLEKHM1 PLEKHM2 PLEKHM3 PLEKHO2
PLGRKT PLIN2 PLIN3 PLK1 PLK3 PLK4 PLLP PLOD1 PLOD2 PLOD3 PLPBP PLPP1 PLPP5 PLPP6 PLPP7 PLRG1 PLS1 PLS3 PLSCR1 PLSCR2 PLSCR3 PLTP PLXDC1 PLXNA2 PLXNB1
PLXNB2 PLXNB3 PLXNC1 PLXND1 PM20D2 PMEL PMEPA1 PMF1 PMF1-BGLAP PML PMM1 PMP22 PMPCA PMPCB PMS1 PMS2 PMS2CL PMS2P3 PMS2P4 PMVK PNCK PNISR PNKD PNKP PNMA1
PNMA2 PNMA8C PNN PNO1 PNOC PNP PNPLA2 PNPLA3 PNPLA4 PNPLA6 PNPLA7 PNPLA8 PNPO PNPT1 PNRC1 PNRC1-DT PNRC2 POC1A POC5 PODNL1 PODXL2 POFUT1 POFUT2 POFUT3 POFUT4
POGK POGLUT1 POGLUT2 POGLUT3 POGZ POLA1 POLA2 POLB POLD1 POLD2 POLD3 POLD4 POLDIP2 POLDIP3 POLE POLE2 POLE3 POLE4 POLG POLG-DT POLG2 POLH POLI POLK POLL
POLM POLN POLQ POLR1A POLR1B POLR1C POLR1E POLR1F POLR1G POLR1H POLR1HASP POLR2B POLR2C POLR2D POLR2E POLR2F POLR2F-AS1 POLR2G POLR2H POLR2I POLR2J4 POLR2K POLR2L POLR2M POLR3A
POLR3B POLR3C POLR3D POLR3E POLR3F POLR3G POLR3GL POLR3H POLR3K POLRMT POM121 POM121C POMGNT1 POMGNT2 POMK POMP POMT1 POMT2 PON2 POP1 POP4 POP5 POP7 POR PORCN
PORCN-DT POT1 POU2AF1 POU2F1 POU3F1 POU3F2 POU3F4 POU4F1 POU4F2 POU5F1 POU6F1 PPA1 PPA2 PPAN PPAN-P2RY11 PPARD PPARG PPARGC1A PPARGC1B PPAT PPCDC PPCS PPDPF PPEF1 PPFIA1
PPFIA3 PPFIA4 PPFIBP1 PPFIBP2 PPHLN1 PPIA PPIAP68 PPIB PPIC PPID PPIE PPIEL PPIF PPIG PPIH PPIL1 PPIL2 PPIL3 PPIL4 PPIP5K2 PPL PPM1A PPM1B PPM1D PPM1F
PPM1G PPM1H PPM1J PPM1K PPM1K-DT PPM1L PPM1N PPME1 PPOX PPP1CA PPP1CB PPP1CC PPP1R10 PPP1R11 PPP1R12A PPP1R12A-AS1 PPP1R12B PPP1R12C PPP1R13B PPP1R13B-DT PPP1R13L PPP1R14B PPP1R14B-AS1 PPP1R15A PPP1R15B
PPP1R16A PPP1R16B PPP1R18 PPP1R2 PPP1R21 PPP1R35 PPP1R37 PPP1R3B PPP1R3C PPP1R3D PPP1R3E PPP1R3F PPP1R3G PPP1R42 PPP1R7 PPP1R8 PPP1R9A PPP1R9B PPP2CA PPP2CB PPP2R1A PPP2R1B PPP2R2A PPP2R2D PPP2R3B
PPP2R3C PPP2R5A PPP2R5B PPP2R5C PPP2R5D PPP2R5E PPP3CA PPP3CA-DT PPP3CB PPP3CB-AS1 PPP3CC PPP3R1 PPP4C PPP4R1 PPP4R2 PPP4R3A PPP4R3B PPP4R3B-DT PPP5D1P PPP6C PPP6R1 PPP6R2 PPP6R3 PPRC1 PPT1
PPT2 PPT2-EGFL8 PPWD1 PQBP1 PRADC1 PRAF2 PRAME PRAME-AS PRANCR PRC1 PRCC PRCP PRDM1 PRDM10 PRDM10-DT PRDM11 PRDM2 PRDM4 PRDM8 PRDX1 PRDX2 PRDX4 PRDX5 PRDX6 PREB
PRECSIT PRELID1 PRELID2 PRELID3A PRELID3B PREP PREPL PREX1 PRH1 PRH1-PRR4 PRICKLE3 PRIM1 PRIM2 PRIMPOL PRKAA1 PRKAA2 PRKAB1 PRKAB2 PRKACA PRKAG1 PRKAG2 PRKAG3 PRKAR1A PRKAR1B PRKAR2A
PRKAR2A-AS1 PRKAR2B PRKCD PRKCE PRKCG PRKCH PRKCH-AS1 PRKCSH PRKCZ PRKCZ-DT PRKD2 PRKD3 PRKD3-DT PRKDC PRKG1-AS1 PRKG2 PRKN PRKRA PRKRIP1 PRMT1 PRMT2 PRMT2IP PRMT3 PRMT5 PRMT5-DT
PRMT6 PRMT7 PRMT9 PRND PRNP PROCA1 PROCR PRODHLP PROM1 PRORP PRORSD1P PROS1 PROSER1 PROSER2 PROSER3 PROX1 PRP4K PRPF18 PRPF19 PRPF3 PRPF31 PRPF38A PRPF38B PRPF39 PRPF39-DT
PRPF4 PRPF40A PRPF40B PRPF6 PRPF8 PRPS1 PRPSAP1 PRPSAP2 PRR11 PRR13 PRR14 PRR14L PRR15 PRR19 PRR29 PRR29-AS1 PRR3 PRR36 PRR4 PRR5 PRR7 PRRC2A PRRC2B PRRG2 PRRT1
PRRT2 PRRT3 PRRT3-AS1 PRRX2 PRSS21 PRSS27 PRSS36 PRSS51 PRTG PRUNE1 PRXL2A PRXL2B PSAP PSAPL1 PSAT1 PSCA PSD PSD3 PSD4 PSEN1 PSENEN PSIP1 PSKH1 PSMA1 PSMA2
PSMA3 PSMA3-AS1 PSMA4 PSMA5 PSMA6 PSMA7 PSMB1 PSMB10 PSMB3 PSMB4 PSMB5 PSMB6 PSMB7 PSMB8 PSMB9 PSMC1 PSMC2 PSMC3 PSMC3IP PSMC4 PSMC5 PSMC6 PSMD1 PSMD10 PSMD11
PSMD12 PSMD14 PSMD14-DT PSMD2 PSMD3 PSMD4 PSMD5 PSMD6 PSMD7 PSMD7-DT PSMD8 PSMD9 PSME1 PSME2 PSME2P3 PSME3 PSME3IP1 PSME4 PSMF1 PSMG1 PSMG2 PSMG3 PSMG3-AS1 PSMG4 PSORS1C1
PSPH PSRC1 PSTK PTAR1 PTBP1 PTBP2 PTBP3 PTCD1 PTCD2 PTCD3 PTCH1 PTDSS1 PTDSS2 PTEN PTGDS PTGER4 PTGES2 PTGES2-DT PTGES3 PTGES3L PTGES3L-AARSD1 PTGFR PTGFRN PTGR1 PTGR2
PTGS2 PTK2 PTK2B PTK6 PTK7 PTMA PTMS PTOV1 PTOV1-AS1 PTP4A1 PTP4A2 PTP4A3 PTPA PTPDC1 PTPMT1 PTPN1 PTPN11 PTPN13 PTPN14 PTPN18 PTPN2 PTPN21 PTPN22 PTPN23 PTPN23-DT
PTPN4 PTPN6 PTPN7 PTPN9 PTPRA PTPRE PTPRF PTPRG PTPRH PTPRJ PTPRK PTPRM PTPRN PTPRN2 PTPRS PTPRU PTRH1 PTRH2 PTRHD1 PTTG1 PTTG1IP PUDP PUF60 PUM1 PUM2
PUM3 PURA PURB PURG PURPL PUS1 PUS10 PUS3 PUS7L PUSL1 PVALEF PVT1 PWP1 PWWP2A PWWP3A PXK PXMP2 PXMP4 PXN PXN-AS1 PXT1 PXYLP1 PYCARD PYCARD-AS1 PYCR1
PYCR2 PYCR3 PYGB PYGM PYGO1 PYGO2 PYM1 PYROXD1 PYROXD2 PYURF QARS1 QDPR QKI QNG1 QPCTL QPRT QRICH1 QRSL1 QSER1 QSOX1 QSOX2 QTGAL QTMAN QTRT1 QTRT2
R3HCC1 R3HCC1L R3HDM1 R3HDM2 R3HDM2-DT RAB10 RAB11A RAB11B RAB11B-AS1 RAB11FIP1 RAB11FIP2 RAB11FIP3 RAB11FIP4 RAB12 RAB13 RAB14 RAB18 RAB1A RAB1B RAB20 RAB21 RAB22A RAB23 RAB24 RAB26
RAB27A RAB27B RAB29 RAB2A RAB2B RAB30 RAB30-DT RAB32 RAB33B RAB33B-AS1 RAB34 RAB35 RAB35-AS1 RAB36 RAB37 RAB39A RAB3A RAB3C RAB3D RAB3GAP1 RAB3GAP2 RAB3IL1 RAB3IP RAB3IP-DT RAB40B
RAB40C RAB43 RAB4A RAB4A-AS1 RAB4B RAB5A RAB5B RAB5C RAB5IF RAB6A RAB6B RAB6C-AS1 RAB7A RAB8A RAB8B RAB9A RABAC1 RABEP1 RABEP2 RABGAP1 RABGAP1L RABGAP1L-DT RABGEF1 RABGGTA RABGGTB
RABL2A RABL2B RABL3 RABL6 RAC1 RAC2 RAC3 RACGAP1 RAD1 RAD17 RAD18 RAD21 RAD21-AS1 RAD21L1 RAD23A RAD23B RAD50 RAD51 RAD51-AS1 RAD51AP1 RAD51AP2 RAD51B RAD51C RAD51D RAD52
RAD54B RAD54L RAD9A RAD9B RAET1E-AS1 RAET1K RAET1L RAF1 RAG1 RAG2 RAI1 RAI14 RALA RALB RALBP1 RALGAPA1 RALGAPA2 RALGAPB RALGDS RALGPS1 RALGPS2 RALY RAMAC RAMACL RAMP1
RANBP1 RANBP10 RANBP17 RANBP2 RANBP3 RANBP3-DT RANBP6 RANBP9 RANGAP1 RANGRF RAP1GDS1 RAP2A RAP2B RAP2C RAP2C-AS1 RAPGEF1 RAPGEF2 RAPGEF3 RAPGEF5 RAPGEF6 RAPH1 RARA RARB RARG RARRES2
RARS1 RARS2 RASA1 RASA2 RASA4B RASAL1 RASAL2 RASAL2-AS1 RASD1 RASGEF1B RASGRF1 RASGRP1 RASGRP2 RASGRP3 RASGRP4 RASIP1 RASL10B RASSF1 RASSF1-AS1 RASSF3 RASSF3-AS1 RASSF4 RASSF5 RASSF7 RASSF8
RASSF8-AS1 RAVER1 RAVER2 RB1 RB1-DT RB1CC1 RBAK RBAK-RBAKDN RBBP4 RBBP5 RBBP6 RBBP7 RBBP8 RBBP9 RBFA RBFOX2 RBFOX3 RBKS RBL1 RBL2 RBM10 RBM11P1 RBM12 RBM12B RBM12B-DT
RBM14 RBM14-RBM4 RBM15 RBM15-AS1 RBM15B RBM17 RBM18 RBM19 RBM20 RBM22 RBM23 RBM25 RBM26 RBM26-AS1 RBM27 RBM27-POU4F3 RBM28 RBM3 RBM33 RBM34 RBM38 RBM39 RBM4 RBM41 RBM42
RBM45 RBM47 RBM48 RBM4B RBM5 RBM6 RBM7 RBM8A RBMS1 RBMS3 RBMS3-AS2 RBMS3-AS3 RBMX RBMX2 RBMXL1 RBPJ RBPJL RBPMS RBSN RBX1 RC3H1 RC3H1-DT RC3H2 RCAN1 RCAN2
RCAN2-DT RCBTB1 RCBTB2 RCC1 RCC1L RCC2 RCC2-AS1 RCCD1 RCE1 RCHY1 RCL1 RCN1 RCN2 RCOR1 RCOR2 RCOR3 RCSD1 RDH10 RDH10-AS1 RDH13 RDH14 RDH5 RDM1 RDM1P5 RDUR
RDX REC8 RECQL RECQL4 RECQL5 REEP4 REEP5 REEP6 REL REL-DT RELA RELB RELCH RELL1 RELL2 RELT REPIN1 REPS1 REPS2 RER1 RERE RESF1 REST RETREG1 RETREG2
RETREG3 RETSAT REV1 REV3L REX1BD REXO1 REXO2 REXO4 REXO5 RF02164 RFC1 RFC2 RFC3 RFC4 RFC5 RFESD RFFL RFK RFNG RFT1 RFTN1 RFWD3 RFX1 RFX2 RFX3
RFX5 RFX5-AS1 RFX7 RFXANK RFXAP RGCC RGL1 RGL2 RGL3 RGMB RGMB-AS1 RGP1 RGS1 RGS12 RGS16 RGS19 RGS2 RGS20 RGS3 RGS5 RGS9 RGS9BP RHBDD1 RHBDD2 RHBDD3
RHBDF1 RHBDF2 RHBDL1 RHCE RHEB RHEBL1 RHEX RHNO1 RHOA RHOB RHOBTB2 RHOBTB2-AS1 RHOBTB3 RHOC RHOD RHOF RHOG RHOH RHOQ RHOT1 RHOT2 RHOU RHOV RHPN1 RHPN1-AS1
RHPN2 RIBC1 RIBC2 RIC1 RIC8A RIC8B RICTOR RIDA RIF1 RIGI RIIAD1 RILP RILPL1 RILPL2 RIMBP2 RIMKLB RIMOC1 RIMS2 RIN3 RING1 RINL RIOK1 RIOK3 RIOX1 RIOX2
RIPK1 RIPK2 RIPK4 RIPOR1 RIPOR2 RIT1 RITA1 RLF RLIG1 RLIM RMC1 RMDN1 RMDN2 RMDN3 RMI1 RMI2 RMND1 RMND5A RMND5B RMP24 RMP64 RMRP RN7SKP11 RN7SKP114 RN7SKP141
RN7SKP175 RN7SKP186 RN7SKP9 RN7SL160P RN7SL2 RN7SL299P RN7SL3 RN7SL30P RN7SL371P RN7SL382P RN7SL38P RN7SL444P RN7SL446P RN7SL472P RN7SL473P RN7SL521P RN7SL525P RN7SL570P RN7SL653P RN7SL665P RN7SL688P RN7SL692P RN7SL736P RN7SL774P RN7SL832P
RNA5S17 RNA5SP120 RNA5SP155 RNA5SP18 RNA5SP21 RNA5SP242 RNA5SP243 RNA5SP283 RNA5SP493 RNA5SP89 RNASE11 RNASE4 RNASEH1 RNASEH1-DT RNASEH1P2 RNASEH2A RNASEH2C RNASEK RNASEK-C17orf49 RNASET2 RND1 RND2 RND3 RNF10 RNF103
RNF103-CHMP3 RNF11 RNF111 RNF112 RNF113A RNF115 RNF121 RNF122 RNF123 RNF126 RNF13 RNF130 RNF138 RNF138P2 RNF139 RNF139-DT RNF14 RNF141 RNF144B RNF145 RNF146 RNF149 RNF150 RNF157 RNF157-AS1
RNF166 RNF167 RNF168 RNF169 RNF170 RNF181 RNF182 RNF185 RNF187 RNF19A RNF19B RNF20 RNF207 RNF208 RNF212 RNF213 RNF213-AS1 RNF214 RNF216 RNF216P1 RNF217 RNF220 RNF225 RNF227 RNF24
RNF26 RNF31 RNF32 RNF32-DT RNF34 RNF38 RNF39 RNF4 RNF40 RNF43 RNF44 RNF5 RNF6 RNF7 RNF8 RNFT1 RNFT1-DT RNFT2 RNGTT RNH1 RNMT RNPC3 RNPC3-DT RNPC3P1 RNPEP
RNPEPL1 RNPS1 RNU1-1 RNU1-108P RNU1-36P RNU1-38P RNU1-88P RNU1-8P RNU11 RNU12 RNU2-17P RNU2-2 RNU2-37P RNU2-63P RNU4-1 RNU4-2 RNU4-39P RNU4-40P RNU4-55P RNU4-73P RNU4ATAC RNU5A-8P RNU5B-4P RNU5E-1 RNU5E-4P
RNU5E-6P RNU6-1 RNU6-107P RNU6-1149P RNU6-1276P RNU6-1306P RNU6-2 RNU6-230P RNU6-316P RNU6-411P RNU6-433P RNU6-494P RNU6-554P RNU6-559P RNU6-643P RNU6-797P RNU6-8 RNU6-800P RNU6-826P RNU6-92P RNU6-951P RNU6-993P RNU6ATAC RNU7-1 RNU7-124P
RNU7-27P RNU7-63P RNVU1-14 RNVU1-15 RNVU1-19 RNVU1-21 RNVU1-22 RNVU1-26 RNVU1-27 RNVU1-28 RNVU1-2A RNVU1-3 RNVU1-31 RNVU1-34 RNVU1-4 RNVU1-6 RNY1 RNY1P9 RNY3 RNY4P18 RO60 ROBO1 ROBO2 ROBO3 ROCK1
ROCK2 ROGDI ROM1 ROMO1 ROPN1L ROR1 RORA RORA-AS1 RORB RORC ROSSALIND RP1L1 RP2 RP9P RPA1 RPA2 RPA3 RPAIN RPAP1 RPAP2 RPAP3 RPE RPF1 RPF2 RPGR
RPGRIP1L RPH3A RPH3AL RPIA RPL10 RPL10A RPL10AP9 RPL11 RPL12 RPL13 RPL13A RPL13P5 RPL14 RPL15 RPL17 RPL17-C18orf32 RPL17P15 RPL17P41 RPL18 RPL18A RPL19 RPL21 RPL22 RPL22L1 RPL23
RPL23A RPL23AP7 RPL23AP79 RPL23AP82 RPL23AP94 RPL24 RPL26 RPL26L1 RPL26L1-AS1 RPL26P5 RPL26P8 RPL27 RPL27A RPL27P3 RPL29 RPL3 RPL30 RPL30P12 RPL31 RPL31P13 RPL32P27 RPL32P3 RPL34 RPL34-DT RPL35
RPL35A RPL36 RPL36A RPL36A-HNRNPH2 RPL36AL RPL37 RPL37A RPL37A-DT RPL38 RPL39L RPL4 RPL41 RPL5 RPL6 RPL7 RPL7A RPL7P30 RPL8 RPL9 RPL9P24 RPLP0 RPLP0P2 RPLP1 RPLP2 RPN1
RPN2 RPP14 RPP21 RPP25 RPP25L RPP30 RPP38 RPP38-DT RPP40 RPPH1 RPRD1A RPRD1B RPRD2 RPS10 RPS10-NUDT3 RPS11 RPS12 RPS13 RPS14 RPS15 RPS15A RPS16 RPS17 RPS18 RPS19
RPS19BP1 RPS2 RPS20 RPS21 RPS21-DT RPS23 RPS24 RPS25 RPS26 RPS27 RPS27A RPS27L RPS28 RPS29 RPS2P37 RPS2P46 RPS3 RPS3A RPS3AP18 RPS4X RPS4XP16 RPS5 RPS5P5 RPS6 RPS6KA1
RPS6KA2 RPS6KA3 RPS6KA4 RPS6KA5 RPS6KB1 RPS6KB2 RPS6KC1 RPS7 RPS8 RPS9 RPSA RPSAP24 RPSAP31 RPSAP65 RPTOR RPUSD1 RPUSD2 RPUSD3 RPUSD4 RRAGA RRAGB RRAGC RRAGC-DT RRAS2 RRBP1
RREB1 RRM1 RRM2 RRM2B RRN3 RRP1 RRP12 RRP15 RRP1B RRP36 RRP7A RRP7BP RRP8 RRP9 RRS1 RRS1-DT RSAD1 RSAD2 RSBN1 RSBN1L RSF1 RSL24D1 RSPH1 RSPH1-DT RSPH14
RSPH3 RSPH4A RSPO2 RSPRY1 RSRC1 RSRC2 RSRP1 RTBDN RTBDN-AS1 RTCA RTEL1 RTEL1-TNFRSF6B RTF2 RTKN RTKN2 RTL10 RTL5 RTL6 RTL8A RTL8B RTN2 RTN3 RTN4 RTN4IP1 RTN4R
RTN4RL1 RTN4RL2 RTRAF RTTN RUBCN RUBCNL RUFY1 RUFY2 RUMY1 RUMY2 RUNDC1 RUNDC3A RUNDC3B RUNX1T1 RUNX3 RUSC1 RUSC1-AS1 RUSC2 RUSF1 RUSF1-DT RUVBL1 RUVBL1-AS1 RUVBL2 RWDD1 RWDD2A
RWDD3 RWDD3-DT RWDD4 RXFP4 RXRA RXRB RYK RYR2 S100A1 S100A10 S100A11 S100A13 S100A14 S100A16 S100A2 S100A4 S100A6 S100A8 S100A9 S100B S100PBP S1PR1 S1PR2 SAAL1 SAC3D1
SACK1A SACK1D SACK1E SACK1G SACK1H SACM1L SACS SAE1 SAFB SAFB2 SAILR SALL2 SALL4 SAMD10 SAMD11 SAMD12 SAMD13 SAMD14 SAMD15 SAMD4A SAMD4B SAMD8 SAMHD1 SAMM50 SAMMSON
SAMTOR SANBR SAP130 SAP18 SAP30 SAP30-DT SAP30BP SAP30BP-AS1 SAP30L SAP30L-AS1 SAPCD2 SAR1A SAR1B SARAF SARM1 SARNP SARS1 SARS2 SART1 SART3 SASS6 SAT1 SAT1-DT SAT2 SATB1
SATB2 SAV1 SAXO1 SAXO2 SAXO3 SAXO4 SAXO5 SAXO6 SBDS SBDSP1 SBF1 SBF2 SBF2-AS1 SBK1 SBNO1 SBNO1-AS1 SBNO2 SC5D SCAANT1 SCAF1 SCAF11 SCAF4 SCAF8 SCAI SCAMP1
SCAMP1-AS1 SCAMP2 SCAMP3 SCAMP4 SCAMP5 SCAND1 SCAND3 SCAND3-AS1 SCAP SCAPER SCARA5 SCARB1 SCARB2 SCARNA16 SCARNA17 SCARNA2 SCAT1 SCAT2 SCAT8 SCD SCFD1 SCFD2 SCG2 SCG3 SCGB1D2
SCGN SCHIP1 SCIMP SCIRT SCLT1 SCLY SCMH1 SCMH1-DT SCML1 SCML2 SCML4 SCN1B SCN2A SCN3A SCN4B SCN8A SCN9A SCNN1A SCNN1G SCO1 SCO2 SCOC SCP2 SCPEP1 SCRIB
SCRN2 SCRN3 SCRT1 SCTR SCTR-AS1 SCUBE1 SCUBE3 SCYL1 SCYL2 SCYL2P1 SCYL3 SDAD1 SDAD1P1 SDC1 SDC4 SDCBP2 SDCBP2-AS1 SDCCAG8 SDE2 SDF2 SDF2L1 SDF4 SDHA SDHAF1 SDHAF2
SDHAF3 SDHAP3 SDHB SDHC SDHD SDK1 SDK2 SDR16C5 SDR39U1 SDSL SEC11A SEC11C SEC13 SEC14L1 SEC14L2 SEC14L5 SEC16A SEC1P SEC22A SEC22B SEC22C SEC23A SEC23A-AS1 SEC23B SEC23IP
SEC24A SEC24B SEC24B-AS1 SEC24C SEC24D SEC31A SEC61A1 SEC61A2 SEC61B SEC61G SEC61G-DT SEC62 SEC63 SECISBP2 SECISBP2L SEH1L SEL1L SEL1L2 SELENOF SELENOH SELENOI SELENOK SELENOM SELENOO SELENOS
